# Angelman Rett like syndromes

Organism: Homo sapiens
Source: PanelApp Australia gene panels (green: diagnostic grade; amber: borderline; red: low evidence)

This panel was developed and is maintained by VCGS.

Genes on the panel (40):
- ACTL6B (actin like 6B): green, (monoallelic; Intellectual developmental disorder with severe speech and ambulation defects, MIM#	618470) PMID:31031012
- ADSL (adenylosuccinate lyase): green, (biallelic; Adenylosuccinase deficiency, MIM# 103050)
- ASXL3 (ASXL transcriptional regulator 3): green, (monoallelic; Bainbridge-Ropers syndrome (OMIM # 615485)) PMID:28100473 PMID:27901041
- ATRX (ATRX chromatin remodeler): green, (x-linked; ATR-X-related syndrome MONDO:0016980) PMID:20301622
- CDKL5 (cyclin dependent kinase like 5): green, (x-linked; Epileptic encephalopathy, early infantile, 2, MIM 300672) PMID:27080038 PMID:30842224
- CHD8 (chromodomain helicase DNA binding protein 8): red, (monoallelic; Intellectual developmental disorder with autism and macrocephaly #615032) PMID:40496977
- DYRK1A (dual specificity tyrosine phosphorylation regulated kinase 1A): green, (monoallelic; DYRK1A-related intellectual disability syndrome MONDO:0013578)
- EEF1A2 (eukaryotic translation elongation factor 1 alpha 2): green, (monoallelic; Mental retardation, autosomal dominant 38, MIM# 616393; MONDO:0014617) PMID:24697219 PMID:32196822
- EHMT1 (euchromatic histone lysine methyltransferase 1): green, (monoallelic; Kleefstra syndrome 1, MIM# 610253; MONDO:0027407) PMID:16826528 PMID:19264732
- FOXG1 (forkhead box G1): green, (monoallelic; Rett syndrome, congenital variant, MIM# 613454) PMID:21441262 PMID:19564653
- GABBR2 (gamma-aminobutyric acid type B receptor subunit 2): green, (monoallelic; Neurodevelopmental disorder with poor language and loss of hand skills, MIM#	617903) PMID:28856709 PMID:26740508
- GRIN2B (glutamate ionotropic receptor NMDA type subunit 2B): green, (monoallelic; GRIN2B-related complex neurodevelopmental disorder MONDO:0700350; Developmental and epileptic encephalopathy 27 MIM#616139) PMID:31409060 PMID:28734458
- HECTD4 (HECT domain E3 ubiquitin protein ligase 4): green, (biallelic; Neurodevelopmental disorder with seizures, spasticity, and complete or partial agenesis of the corpus callosum, MIM# 620250)
- HECW2 (HECT, C2 and WW domain containing E3 ubiquitin protein ligase 2): green, (monoallelic; Neurodevelopmental disorder with hypotonia, seizures, and absent language, MIM# 617268; intellectual disability) PMID:29807643 PMID:29395664
- HERC2 (HECT and RLD domain containing E3 ubiquitin protein ligase 2): green, (biallelic; Mental retardation, autosomal recessive 38 (MIM 615516)) PMID:23065719 PMID:23243086
- IQSEC2 (IQ motif and Sec7 domain ArfGEF 2): green, (x-linked; Intellectual developmental disorder, X-linked 1, MIM# 309530; Neurodevelopmental disorder, X-linked, with poor or absent speech and behavioral abnormalities, MI) PMID:33368194 PMID:20473311
- KANSL1 (KAT8 regulatory NSL complex subunit 1): green, (monoallelic; Koolen-De Vries syndrome, MIM# 610443; MONDO:0012496) PMID:19447831 PMID:22544367
- KAT6A (lysine acetyltransferase 6A): amber, (monoallelic; Rett like; KAT6A-related intellectual disability) PMID:33386251
- KCNA2 (potassium voltage-gated channel subfamily A member 2): green, (monoallelic; Early infantile encephalopathy 32, MIM#616366) PMID:29050392 PMID:27062609
- KCNQ2 (potassium voltage-gated channel subfamily Q member 2): green, (monoallelic; Epileptic encephalopathy, early infantile, 7, MIM#	613720) PMID:31105003 PMID:33134511
- KIF1A (kinesin family member 1A): green, (monoallelic; NESCAV syndrome, MIM#	614255; Rett-like syndrome) PMID:31512412 PMID:32652677
- MBD5 (methyl-CpG binding domain protein 5): green, (monoallelic; Mental retardation, autosomal dominant 1, MIM# 156200; MONDO:0007974) PMID:18812405 PMID:21981781
- MECP2 (methyl-CpG binding protein 2): green, (x-linked; Rett syndrome, MIM# 312750; MONDO:0010726)
- MEF2C (myocyte enhancer factor 2C): green, (monoallelic; Mental retardation, stereotypic movements, epilepsy, and/or cerebral malformations, MIM# 613443; MONDO:0013266) PMID:19876902 PMID:19471318
- NTNG2 (netrin G2): green, (biallelic; Neurodevelopmental disorder with behavioral abnormalities, absent speech, and hypotonia, MIM#	618718) PMID:31668703 PMID:31692205
- SATB2 (SATB homeobox 2): green, (monoallelic; Glass syndrome, MIM# 612313; MONDO:0100147) PMID:29023086 PMID:28151491
- SCN2A (sodium voltage-gated channel alpha subunit 2): green, (monoallelic; Developmental and epileptic encephalopathy 11, MIM#	613721; Rett-like) PMID:31105003
- SHANK3 (SH3 and multiple ankyrin repeat domains 3): green, (monoallelic; Phelan-McDermid syndrome, MIM# 606232; MONDO:0011652) PMID:16284256 PMID:17173049
- SLC35F1 (solute carrier family 35 member F1): amber, (monoallelic; Neurodevelopmental disorder, MONDO:0700092, SLC35F1-associated; Rett-like syndrome) PMID:33821533
- SLC9A6 (solute carrier family 9 member A6): green, (x-linked; Mental retardation, X-linked syndromic, Christianson type, MIM# 300243; MONDO:0010278) PMID:18342287 PMID:19377476
- SMC1A (structural maintenance of chromosomes 1A): green, (other; Cornelia de Lange syndrome 2, MIM#	300590; Epileptic encephalopathy, early infantile, 85, with or without midline brain defects, MIM#	301044) PMID:29023665 PMID:31409060
- STXBP1 (syntaxin binding protein 1): green, (monoallelic; Developmental and epileptic encephalopathy 4, MIM# 612164) PMID:31344879
- SYNGAP1 (synaptic Ras GTPase activating protein 1): green, (monoallelic; Mental retardation, autosomal dominant 5, MIM#	612621) PMID:31105003
- SYT1 (synaptotagmin 1): green, (monoallelic; Baker-Gordon syndrome, MIM# 618218; MONDO:0033864) PMID:30107533
- TCF4 (transcription factor 4): green, (monoallelic; Pitt-Hopkins syndrome, MIM# 610954)
- UBE3A (ubiquitin protein ligase E3A): green, (monoallelic; Angelman syndrome, MIM#105830)
- UBE3C (ubiquitin protein ligase E3C): green, (biallelic; Neurodevelopmental disorder with absent speech and movement and behavioral abnormalities, MIM# 620270)
- UBTF (upstream binding transcription factor): amber, (monoallelic; Neurodegeneration, childhood-onset, with brain atrophy, MIM# 617672; MONDO:0044701) PMID:28777933 PMID:29300972
- WDR45 (WD repeat domain 45): green, (x-linked; Neurodegeneration with brain iron accumulation 5, MIM#	300894) PMID:26790960 PMID:31409060
- ZEB2 (zinc finger E-box binding homeobox 2): green, (monoallelic; Mowat-Wilson syndrome, MIM# 235730; MONDO:0009341) PMID:27831545 PMID:24715670

Parent terms: is a Dysmorphic and congenital abnormality syndromes
